Organism: Homo sapiens
Source: Orphanet rare diseases and associated genes

Associated genes (2):
- MT-TE (mitochondrially encoded tRNA glutamic acid): disease-causing germline mutation(s), PMID:19720722
- TRMU (tRNA mitochondrial 2-thiouridylase): disease-causing germline mutation(s), PMID:21931168

Disease: Mitochondrial myopathy with reversible cytochrome C oxidase deficiency
A rare, genetic, mitochondrial oxidative phosphorylation disorder characterized by a potentially life-threatening, severe myopathy manifesting in the neonatal to early infantile period, followed by marked, spontaneous improvement of muscular function by early childhood. Associated biochemical findings include lactic acidosis and a transient, marked decrease in respiratory chain activity.
Identifier: ORPHA:254864
Parent terms: is a Mitochondrial DNA-related mitochondrial myopathy
